Organism: Drosophila melanogaster
Source: Gene Ontology annotations
Aspect: biological process
Evidence codes: IMP mutant phenotype

Genes annotated directly (1):
- Lrt (Leucine-rich tendon-specific protein): involved in, IMP PMID:19793885

GO term: negative regulation of muscle cell chemotaxis toward tendon cell
Any process that stops, prevents or reduces the frequency, rate or extent of the directed movement of a muscle cell towards a tendon cell in response to an external stimulus. For example, when the muscle cell arrives at the target tendon cell, migration is arrested so that attachments can be made between the cells.
Identifier: GO:2001282
Synonyms: negative regulation of muscle cell chemotaxis towards tendon cell
Parent terms: is a negative regulation of cell migration; is a negative regulation of chemotaxis; is a regulation of muscle cell chemotaxis toward tendon cell
Regulates: negatively regulates muscle cell chemotaxis toward tendon cell
